cytoskeletal protein-membrane anchor activity (GO:0106006)
Homo sapiens, miEAA, GO Annotations indirect mature

microRNAs (27):
hsa-miR-3675-3p hsa-miR-155-5p hsa-miR-627-3p hsa-miR-4524b-3p hsa-miR-548c-3p hsa-miR-124-3p hsa-let-7b-5p hsa-miR-5697 hsa-miR-4684-5p hsa-miR-26a-5p hsa-miR-1297 hsa-miR-1-3p hsa-miR-4465 hsa-miR-615-3p hsa-miR-30a-5p hsa-miR-92a-3p hsa-miR-4275 hsa-miR-551b-5p hsa-miR-335-5p hsa-miR-877-3p hsa-miR-26b-5p hsa-miR-498-5p hsa-miR-7161-5p hsa-miR-223-3p hsa-miR-1305
hsa-miR-548u hsa-miR-30c-5p
